Organism: Mus musculus
Source: miEAA, GO Annotations indirect mature

microRNAs (21):
- mmu-miR-466o-3p
- mmu-miR-1905
- mmu-miR-669m-3p
- mmu-miR-146a-5p
- mmu-miR-19b-3p
- mmu-miR-26a-5p
- mmu-miR-425-5p
- mmu-miR-146b-5p
- mmu-miR-3082-5p
- mmu-miR-466e-3p
- mmu-miR-466d-3p
- mmu-miR-411-5p
- mmu-miR-297b-3p
- mmu-miR-669f-3p
- mmu-miR-466m-3p
- mmu-miR-466a-3p
- mmu-miR-345-3p
- mmu-miR-323-3p
- mmu-miR-301b-3p
- mmu-miR-467g
- mmu-miR-466n-3p

microRNA set: xenobiotic transmembrane transport (GO:0006855)
